Organism: Sus scrofa
Source: miEAA, miRBase Seed family mature

microRNAs (3):
- ssc-miR-100
- ssc-miR-99a-5p
- ssc-miR-99b

microRNA set: ACCCGUA
